Organism: Gallus gallus
Source: Gene Ontology annotations
Aspect: biological process
Evidence codes: IBA biological aspect of ancestor; IEA electronic annotation

Genes annotated directly (4):
- CLIP1 (CAP-Gly domain containing linker protein 1): involved in, IBA
- SLAIN1 (SLAIN motif family member 1): involved in, IBA
- SLAIN2 (SLAIN motif family member 2): involved in, IBA; IEA
- LOC100859468 (SLAIN motif-containing protein-like): involved in, IBA

Genes annotated directly: involved in, IEA (8):
AKAP9, CDK5RAP2, DRG1, FAM179B, FES, MAPRE1, NAV3, NUMA1

Further genes annotated to more specific terms (2):
- GIT1 (G protein-coupled receptor kinase interacting ArfGAP 1)
- PAK1 (p21 (RAC1) activated kinase 1)

GO term: positive regulation of microtubule polymerization
Any process that activates or increases the frequency, rate or extent of microtubule polymerization.
Identifier: GO:0031116
Synonyms: up regulation of microtubule polymerization; up-regulation of microtubule polymerization; upregulation of microtubule polymerization
Parent terms: is a positive regulation of microtubule polymerization or depolymerization; is a regulation of microtubule polymerization; is a positive regulation of protein polymerization; is a positive regulation of supramolecular fiber organization
Regulates: positively regulates microtubule polymerization
Child terms with annotated genes: positive regulation of microtubule nucleation (2)
